early-childhood-onset neurodegeneration with retinitis pigmentosa, sensorineural hearing loss, and demyelinating peripheral neuropathy
Rattus norvegicus, Alliance of Genome Resources disease annotations

A neurodegenerative disease characterized by onset in early childhood of progressive walking difficulties, progressive visual impairment and blindness due to retinitis pigmentosa, sensorineural hearing loss, demyelinating peripheral neuropathy, and severely impaired intellectual development with poor or absent speech that has material basis in homozygous mutation in the KLC4 gene on chromosome 6p21.

Identifier: DOID:0070806
Synonyms: CONDRHN; NEURODEGENERATION, EARLY-CHILDHOOD-ONSET, WITH RETINITIS PIGMENTOSA, SENSORINEURAL HEARING LOSS, AND DEMYELINATING PERIPHERAL NEUROPATHY
Parent terms: is a autosomal recessive disease; is a sensorineural hearing loss; is a retinitis pigmentosa; is a neurodegenerative disease; is a neuropathy
Evidence codes: IEA electronic annotation

Associated genes (1):
- Klc4 (kinesin light chain 4): implicated via orthology, IEA based on KLC4 (Hsa)
